Relations of Homo sapiens PLP1 in curated interaction databases, through Pathway Commons

PLP1 interacts with ADGRG3 (IntAct/BioGRID) [PMID 32296183]; AKT1 (IntAct/BioGRID) [PMID 25640309]; APP (IntAct/BioGRID) [PMID 26960425]; AQP10 (IntAct/BioGRID) [PMID 32296183]; AQP6 (IntAct/BioGRID) [PMID 32296183]; ARL13B (IntAct/BioGRID) [PMID 32296183]; BBS4 (IntAct) [PMID 32814053]; BCL2L13 (IntAct/BioGRID) [PMID 26871637, 32296183]; BIK (IntAct/BioGRID) [PMID 32296183]; CALN1 (IntAct/BioGRID) [PMID 32296183]; CALR (BioGRID/HPRD) [PMID 12196561]; CANX (HPRD) [PMID 12805210]; CAPN2 (IntAct) [PMID 32814053]; CD40 (IntAct/BioGRID) [PMID 32296183]; CD74 (IntAct/BioGRID) [PMID 32296183]; CDIPT (IntAct/BioGRID) [PMID 32296183]; CLDN2 (IntAct/BioGRID) [PMID 32296183]; CLDN20 (IntAct/BioGRID) [PMID 32296183]; CLEC2D (IntAct/BioGRID) [PMID 32296183]; CLN8 (BioGRID) [PMID 23142642]; CREB3 (IntAct/BioGRID) [PMID 25910212]; CREB3L1 (IntAct/BioGRID) [PMID 25910212, 26871637, 32296183]; CTSD (BioGRID) [PMID 31184779]; CYBC1 (IntAct/BioGRID) [PMID 32296183]; DCAF6 (BioGRID) [PMID 36688959].
PLP1 interacts with DCT (IntAct/BioGRID) [PMID 32296183]; DYRK1A (IntAct) [PMID 35914814]; DYSF (IntAct/BioGRID) [PMID 32296183]; EDA2R (IntAct/BioGRID) [PMID 32296183]; EEA1 (BioGRID) [PMID 31184779]; ELOVL4 (IntAct/BioGRID) [PMID 32296183]; ERGIC3 (IntAct/BioGRID) [PMID 32296183]; FAM209A (IntAct/BioGRID) [PMID 32296183]; FAM241A (IntAct/BioGRID) [PMID 28514442]; FCRL2 (IntAct/BioGRID) [PMID 32296183]; FFAR2 (IntAct/BioGRID) [PMID 32296183]; FGFR1OP2 (IntAct/BioGRID) [PMID 28514442]; FNDC9 (IntAct/BioGRID) [PMID 32296183]; GAST (IntAct/BioGRID) [PMID 32296183]; GATD1 (IntAct/BioGRID) [PMID 28514442]; GPR42 (IntAct/BioGRID) [PMID 32296183]; GPR61 (IntAct/BioGRID) [PMID 32296183]; HAS3 (IntAct/BioGRID) [PMID 32296183]; HTR2C (IntAct/BioGRID) [PMID 28298427]; HTT (IntAct) [PMID 17500595]; IER3IP1 (IntAct/BioGRID) [PMID 32296183]; IFITM3 (IntAct/BioGRID) [PMID 32296183]; ITGAV (BioGRID/HPRD) [PMID 12196561]; ITGB5 (BioGRID) [PMID 12196561]; JAGN1 (IntAct/BioGRID) [PMID 32296183].
PLP1 interacts with JPH1 (IntAct/BioGRID) [PMID 32296183]; KLHL36 (IntAct) [PMID 32814053]; KLRC1 (IntAct/BioGRID) [PMID 32296183]; LAMP1 (BioGRID) [PMID 31184779]; LEPROTL1 (IntAct/BioGRID) [PMID 32296183]; LEUTX (IntAct/BioGRID) [PMID 32296183]; LHFPL5 (IntAct/BioGRID) [PMID 32296183]; LMNA (BioGRID) [PMID 24623722]; LRRK2 (IntAct) [PMID 24687852]; MAG (HPRD) [PMID 12237860]; MAPT (IntAct/BioGRID) [PMID 26402096, 29382714, 35063084]; MBP (BioGRID/HPRD) [PMID 2467009, 6083474]; MFF (IntAct/BioGRID) [PMID 32296183]; MGST3 (IntAct/BioGRID) [PMID 32296183]; MS4A3 (IntAct/BioGRID) [PMID 32296183]; MS4A4A (IntAct/BioGRID) [PMID 32296183]; MTIF3 (IntAct/BioGRID) [PMID 32296183]; MUC1 (IntAct/BioGRID) [PMID 32296183]; MYADM (IntAct/BioGRID) [PMID 32296183]; NRAS (IntAct/BioGRID) [PMID 28514442]; NRG1 (IntAct/BioGRID) [PMID 32296183]; PER1 (IntAct) [PMID 32814053]; PI16 (IntAct/BioGRID) [PMID 32296183]; PIGP (IntAct/BioGRID) [PMID 32296183]; PRNP (IntAct) [PMID 28671123].
PLP1 interacts with PTPRN (IntAct/BioGRID) [PMID 21516116, 25416956, 25910212, 26871637, 32296183]; RBBP4 (IntAct) [PMID 32814053]; REEP5 (IntAct/BioGRID) [PMID 28514442, 33961781]; REEP6 (IntAct/BioGRID) [PMID 28514442, 33961781]; RELL2 (IntAct/BioGRID) [PMID 32296183]; RMDN3 (IntAct/BioGRID) [PMID 32296183]; RNF114 (IntAct/BioGRID) [PMID 28514442]; RNF24 (IntAct/BioGRID) [PMID 32296183]; RTN2 (IntAct/BioGRID) [PMID 28514442]; SIKE1 (IntAct/BioGRID) [PMID 28514442]; SKAP1 (IntAct) [PMID 32814053]; SLC10A6 (IntAct/BioGRID) [PMID 32296183]; SLC16A2 (BioGRID) [PMID 32296183]; SLC18A1 (IntAct/BioGRID) [PMID 32296183]; SLC1A5 (IntAct/BioGRID) [PMID 32296183]; SLC26A6 (IntAct/BioGRID) [PMID 32296183]; SLC35E2A (IntAct/BioGRID) [PMID 32296183]; SLC35E3 (IntAct/BioGRID) [PMID 32296183]; SLC41A3 (IntAct/BioGRID) [PMID 32296183]; SLMAP (IntAct/BioGRID) [PMID 28514442]; SMIM3 (IntAct/BioGRID) [PMID 32296183]; SPNS3 (IntAct/BioGRID) [PMID 32296183]; STRIP1 (IntAct/BioGRID) [PMID 28514442]; STRN (IntAct/BioGRID) [PMID 28514442]; STRN4 (IntAct/BioGRID) [PMID 28514442].
PLP1 interacts with STX1A (IntAct/BioGRID) [PMID 32296183]; STX4 (IntAct/BioGRID) [PMID 32296183]; SUSD3 (IntAct/BioGRID) [PMID 32296183]; TARDBP (BioGRID) [PMID 33961781]; TEX35 (IntAct) [PMID 32814053]; TMEM106C (IntAct/BioGRID) [PMID 32296183]; TMEM14B (IntAct/BioGRID) [PMID 32296183]; TMEM182 (IntAct/BioGRID) [PMID 32296183]; TMEM242 (IntAct/BioGRID) [PMID 32296183]; TMEM243 (IntAct/BioGRID) [PMID 32296183]; TMEM254 (IntAct/BioGRID) [PMID 32296183]; TMEM31 (BioGRID) [PMID 32296183]; TMEM45B (IntAct/BioGRID) [PMID 32296183]; TMEM52B (IntAct/BioGRID) [PMID 32296183]; TMEM97 (IntAct/BioGRID) [PMID 32296183]; TMPRSS2 (IntAct/BioGRID) [PMID 32296183]; TRPV2 (IntAct) [PMID 29719613]; U2AF1 (BioGRID) [PMID 33961781]; UPK2 (IntAct/BioGRID) [PMID 32296183]; VAT1 (IntAct/BioGRID) [PMID 32296183].